# TCR signalosome assembly

Organism: Mus musculus
Source: Gene Ontology annotations
Aspect: biological process
Evidence codes: IBA biological aspect of ancestor; IMP mutant phenotype

The aggregation, arrangement and bonding together of a set of components to form a TCR signalosome.

Genes annotated directly (1):
- Tespa1 (thymocyte expressed, positive selection associated 1): acts upstream of or within, IMP PMID:28598420 | involved in, IBA

Identifier: GO:0036399
Synonyms: LAT signalosome assembly; linker for activation of T cells signalosome assembly
Parent terms: is a protein-containing complex assembly
